Cell type: Endothelial cell, Brain, Pediatric ependymoma
Species: Homo sapiens
Database: CellMarker 2.0
Cell Ontology: CL:0000115
Papers: Single-Cell RNA-Seq Reveals Cellular Hierarchies and Impaired Developmental Trajectories in Pediatric Ependymoma. Cancer cell 2020 (PMID 32663469)
Tissue: Brain
Condition: Pediatric ependymoma

Marker genes (3):
- IFITM1 (interferon induced transmembrane protein 1): experiment (PMID 32663469)
- TM4SF1 (transmembrane 4 L six family member 1): experiment (PMID 32663469)
- CAV1 (caveolin 1): experiment (PMID 32663469)
